Gene list: PMC6918595-12864 2019 6353 MOESM4 ESM.xlsx-DEPs up-Gene
Species: Homo sapiens
Database: Enrichr library Rummagene signatures
Study: PMC6918595
Set type: gene sets mined from supplementary tables of open-access papers
Resource: https://rummagene.com/

Labelled up (52):
- ACADM (acyl-CoA dehydrogenase medium chain)
- AK2 (adenylate kinase 2)
- ANXA6 (annexin A6)
- APIP (APAF1 interacting protein)
- ATP2C1 (ATPase secretory pathway Ca2+ transporting 1)
- ATP5PO (ATP synthase peripheral stalk subunit OSCP)
- ATP6V0A1 (ATPase H+ transporting V0 subunit a1)
- ATP6V1E1 (ATPase H+ transporting V1 subunit E1)
- ATP6V1F (ATPase H+ transporting V1 subunit F)
- CALU (calumenin)
- CBR1 (carbonyl reductase 1)
- CD44 (CD44 molecule (IN blood group))
- CD93 (CD93 molecule)
- COL4A1 (collagen type IV alpha 1 chain)
- COL4A2 (collagen type IV alpha 2 chain)
- CRYAB (crystallin alpha B)
- CRYZ (crystallin zeta)
- CST3 (cystatin C)
- CTSB (cathepsin B)
- DOCK8 (dedicator of cytokinesis 8)
- DUSP3 (dual specificity phosphatase 3)
- GRB2 (growth factor receptor bound protein 2)
- HP (haptoglobin)
- HPR (haptoglobin-related protein)
- HRG (histidine rich glycoprotein)
- HSD17B14 (hydroxysteroid 17-beta dehydrogenase 14)
- HSPB1 (heat shock protein family B (small) member 1)
- HSPE1 (heat shock protein family E (Hsp10) member 1)
- LAMB1 (laminin subunit beta 1)
- PACSIN2 (protein kinase C and casein kinase substrate in neurons 2)
- PAPLN (papilin, proteoglycan like sulfated glycoprotein)
- PAPSS2 (3'-phosphoadenosine 5'-phosphosulfate synthase 2)
- PCK2 (phosphoenolpyruvate carboxykinase 2, mitochondrial)
- PODN (podocan)
- PTGR1 (prostaglandin reductase 1)
- RBM4B (RNA binding motif protein 4B)
- RPL23 (ribosomal protein L23)
- RPL35A (ribosomal protein L35a)
- RPS12 (ribosomal protein S12)
- RPS7 (ribosomal protein S7)
- S100A10 (S100 calcium binding protein A10)
- SBDS (SBDS ribosome maturation factor)
- SCIN (scinderin)
- SCP2 (sterol carrier protein 2)
- SERPINA6 (serpin family A member 6)
- SLC16A1 (solute carrier family 16 member 1)
- SRSF1 (serine and arginine rich splicing factor 1)
- TPPP3 (tubulin polymerization promoting protein family member 3)
- TUBB3 (tubulin beta 3 class III)
- UQCRFS1 (ubiquinol-cytochrome c reductase, Rieske iron-sulfur polypeptide 1)
- UQCRFS1P1 (ubiquinol-cytochrome c reductase, Rieske iron-sulfur polypeptide 1 pseudogene 1)
- VWA1 (von Willebrand factor A domain containing 1)
